Phenotype: neuron
Species: Drosophila melanogaster
Database: FlyBase phenotype annotations (phenotypic class, or the anatomical structure affected)
Description: Electrically active cell of the nervous system which has an axon and/or dendrite and which is synapsed with other cells and/or has other cells synapsed to it.
Identifier: FBbt:00005106
Parent terms: is a sensory system neuron; is a thermosensory system neuron; is a gustatory system neuron; is a chemosensory system neuron; is a olfactory system neuron; is a mechanosensory system neuron; is a secondary neuron; is a primary neuron; is a visual system neuron; is a visual system neuron; is a visual system neuron; is a nociceptive system neuron; is a Notch ON hemilineage neuron; is a Notch OFF hemilineage neuron; is a proprioceptive system neuron; is a somatic cell; is a auditory system neuron; is a hygrosensory system neuron; part of nervous system
Child terms with annotated genes: larval neuron (383); thoracic neuron (69); abdominal neuron (65); peptidergic neuron (106); cell body (7); nerve terminal (2); neurite (228); synapse (287); interneuron (276); pioneer neuron (8); neurosecretory neuron (149); ganglion cell (2); lateral cord neuron (1); pacemaker neuron (32); cholinergic neuron (162); GABAergic neuron (22); aminergic neuron (467); sensory system neuron (818); fruitless expressing neuron (22); adult neuron (635); secondary neuron (1297); primary neuron (1297); Notch ON hemilineage neuron (1297); Notch OFF hemilineage neuron (1297); sexually-dimorphic neuron (3); developing neuron (5); gut-innervating neuron (1); unpaired neuron (23); NPF neuron (1); CNS neuron (403); PNS neuron (700); glutamatergic neuron (28)
Further genes annotated only to more specific terms: 1207

Genes whose perturbation gives this phenotype (90):
- 3R-I256 (3R-I256): 3R-I256<3R-I256> (somatic clone) PMID:11726933
- ac (achaete): ac<Hw-49c> PMID:7720583
- Apc (APC-like): Apc<Q8> PMID:11923210
- Atg16 (Autophagy-related 16): Atg16<d67> (adult stage) PMID:27708416
- Atg2 (Autophagy-related 2): Atg2<unspecified> PMID:25481477
- Atg8a (Autophagy-related 8a): Atg8a<unspecified> PMID:25481477
- barc (barricade): barc<m4-2> (somatic clone) PMID:28935704
- barr (barren): barr<L305> PMID:8978614; barr<k14014> PMID:8978614; barr<k14028> PMID:8978614; 5 more
- bon (bonus): bon<S024912> (embryonic stage) PMID:9409832; bon<S024108> (embryonic stage) PMID:9409832; bon<S048706> (embryonic stage) PMID:9409832
- brat (brain tumor): brat<2L-150-11> PMID:16564014
- Bsg (Basigin): Bsg<k13638> (somatic clone) PMID:15928045; Bsg<δ265> (somatic clone) PMID:15928045
- Calr (Calreticulin): Calr<S114307> (embryonic stage) PMID:9409832
- capt (capulet): capt<E636> (posterior, somatic clone) PMID:10847682; capt<E593> (posterior, somatic clone) PMID:10847682
- Cbl (Cbl proto-oncogene): Cbl<1> PMID:10918586
- Cul3 (Cullin 3): Cul3<gft8> PMID:15843622; Cul3<gft2> PMID:15843622
- CycA (Cyclin A): CycA<S024534> (embryonic stage) PMID:9409832; CycA<S052106> (embryonic stage) PMID:9409832; CycA<S010407> (embryonic stage) PMID:9409832; 12 more
- da (daughterless): da<10> PMID:7720583
- dco (discs overgrown): dco<j3B9> (larval stage, lateral) PMID:9674430
- Dcp-1 (Death caspase-1): Dcp-1<Prev1> PMID:21120926
- Delta (delta): Delta<D381> PMID:8060613; Delta<F362> PMID:8060613; Delta<J147> PMID:8060613; 1 more
- Diap1 (Death-associated inhibitor of apoptosis 1): Diap1<4> PMID:16880123; Diap1<6-3s> PMID:16880123
- disco (disconnected): disco<1> PMID:9530835
- dmt (dalmatian): dmt<M572> PMID:8060613; dmt<S048103> (embryonic stage) PMID:9409832; dmt<I184> PMID:8060613; 2 more
- dnc (dunce): Pde4<dnc-1> PMID:10704484; Pde4<dnc-2> PMID:10704484; Pde4<dnc-M11> PMID:10704484
- dock (dreadlocks): dock<04723> PMID:12588847; dock<04723> (somatic clone) PMID:8646773
- Dr (Drop): Dr<Δ68> (embryonic stage) PMID:9272951; Dr<4-4> (embryonic stage) PMID:28716930
- Drice (Death related ICE-like caspase): Drice<Δ1> PMID:21120926
- Dronc (Death regulator Nedd2-like caspase): Dronc<I24> PMID:21120926; Dronc<I29> PMID:21120926; Dronc<51> PMID:16880123; 1 more
- Dscam1 (Down syndrome cell adhesion molecule 1): Dscam1<B17-1> (somatic clone) PMID:15339648; Dscam1<18> (somatic clone) PMID:15339648; Dscam1<C15-1> (somatic clone) PMID:15339648
- dsh (dishevelled): dsh<4> PMID:16369482
- ebi (ebi): ebi<unspecified> (embryonic stage) PMID:11032805
- eff (effete): eff<D73> PMID:16880123; eff<j2C8> PMID:16880123
- eggroll (eggroll): eggroll<1> PMID:9382801
- egr (eiger): egr<1> (embryonic stage, conditional) PMID:25754009
- emc (extra macrochaetae): emc<1> PMID:7720583; emc<21> PMID:7720583
- Fmr1 (Fragile X messenger ribonucleoprotein 1): Fmr1<unspecified> PMID:17194772
- fz2 (frizzled 2): fz2<C1> PMID:16369482
- fzr (fizzy-related): fzr<3> PMID:18430931
- gcm (glial cells missing): gcm<1> (embryonic stage) PMID:7553844
- H (Hairless): H<2> PMID:7720583
- hep (hemipterous): hep<r75> PMID:16369482
- hh (hedgehog): hh<hs.PI> (adult stage, heat sensitive) PMID:19635474
- hkb (huckebein): hkb<2> (decreased number, larval stage) PMID:32556724
- hry (hairy): hry<1> (ectopic) PMID:7768184; hry<22> PMID:7720583; hry<1> PMID:7720583
- Khc (Kinesin heavy chain): Khc<KO.mutA> (third instar larval stage) PMID:27512046
- klu (klumpfuss): klu<212lR51C> (increased number, larval stage) PMID:32556724
- kuz (kuzbanian): kuz<k01405> (P-stage) PMID:9428413; kuz<ES24> (somatic clone) PMID:11267869
- mid (midline): mid<GA174> (increased number) PMID:16499900
- mir-31a (mir-31a stem loop): mir-31a<KO> (adult stage) PMID:28320737
- misn (missensed): misn<E95> PMID:8060613; misn<L201> PMID:8060613; misn<K243> PMID:8060613; 3 more
- msi (musashi): msi<1> PMID:8043282
- msn (misshapen): msn<H1135> (somatic clone) PMID:11726933
- Myd88 (Myd88): Myd88<kra-56> (embryonic stage) PMID:28373203
- N (Notch): N<ICN.UAS> (somatic clone, third instar larval stage) PMID:16508311; N<l1N-ts1> (somatic clone, increased number) PMID:11262244; N<55e11> (somatic clone, increased number) PMID:11262244
- nAChRalpha7 (nicotinic Acetylcholine Receptor alpha7): nAChRα7<PΔEY6> PMID:29996096
- neb (nebbish): neb<k00802> PMID:8978614
- Nedd8 (Nedd8 ubiquitin like modifier): Nedd8<AN015> PMID:15843622
- neur (neuralized): neur<1> (supernumerary, somatic clone) PMID:11267869; neur<F180> PMID:8060613
- numb (numb): numb<UAS.cWa> (somatic clone, third instar larval stage) PMID:16508311; numb<15> (somatic clone, third instar larval stage) PMID:16508311; numb<k09918> PMID:7789767; 2 more
- O-fut1 (O-fucosyltransferase 1): Ofut1<4R6> (embryonic stage, germline clone, non-rescuable maternal effect) PMID:12917292
- obx (obelix): obx<k08142> PMID:7789767
- Parg (Poly(ADP-ribose) glycohydrolase): Parg<27.1> PMID:14676324
- park (parkin): park<25> PMID:15911761
- pav (pavarotti): pav<S093413> (embryonic stage) PMID:9409832; pav<M547> PMID:8060613; pav<M187> PMID:8060613; 4 more
- pbl (pebble): pbl<S008320> (embryonic stage) PMID:9409832
- Pink1 (PTEN-induced putative kinase 1): Pink1<B9> PMID:23933751
- Pka-C1 (Protein kinase, cAMP-dependent, catalytic subunit 1): Pka-C1<X4> PMID:11287463
- pros (prospero): pros<JO13> PMID:20162534
- Psn (Presenilin): Psn<C2> (supernumerary, somatic clone) PMID:11267869
- raw (raw): raw<k01021> PMID:7789767; raw<k04306> PMID:7789767; raw<k03514> PMID:7789767
- retn (retained): retn<2R-R971> (somatic clone) PMID:11726933; retn<2R-J1609> (somatic clone) PMID:11726933
- scrt (scratch): scrt<hs.PR> PMID:7557390
- SERCA (Sarco/endoplasmic reticulum Ca(2+)-ATPase): SERCA<Kum170> (larval stage) PMID:16899722
- Shab (Shaker cognate b): Shab<1> PMID:11287463
- shakB (shaking B): shakB<2> PMID:8558239
- shi (shibire): shi<2> (ectopic) PMID:9043085
- slo (slowpoke): slo<4> PMID:7666207
- sn (singed): sn<3> PMID:16928862
- spdo (sanpodo): spdo<S097002b> (embryonic stage) PMID:9409832; spdo<C55> PMID:41122815
- Srpk79D (Serine-arginine protein kinase at 79D): Srpk79D<VN100> (larval stage) PMID:19851455
- stg (string): stg<S096705b> (embryonic stage) PMID:9409832; stg<S114302b> (embryonic stage) PMID:9409832
- stich1: stich1<S143702> (embryonic stage) PMID:9409832
- Su(H) (Suppressor of Hairless): Su(H)<8> (ectopic) PMID:9655811; Su(H)<del47> (supernumerary, somatic clone) PMID:11267869; Su(H)<del47> (somatic clone) PMID:11267869
- Syt1 (Synaptotagmin 1): Syt1<AD4> PMID:16546084
- Syx17 (Syntaxin 17): Syx17<unspecified> PMID:25481477
- ttk (tramtrack): ttk<S139614b> (embryonic stage) PMID:9409832; ttk<S111904> (embryonic stage) PMID:9409832; ttk<S120910> (embryonic stage) PMID:9409832; 15 more
- tum (tumbleweed): tum<14> (embryonic stage) PMID:10521399
- vap (vacuolar peduncle): vap<KS67> PMID:12529440
- Wnt4 (Wnt oncogene analog 4): Wnt4<P23> PMID:16369482
- wts (warts): wts<x1> (somatic clone, third instar larval stage) PMID:26996505
